# TE617T

Organism: Homo sapiens
Source: Harmonizome dataset CCLE Cell Line Gene Mutation Profiles
Set type: cell line
Association: gene-cell line associations by mutation of gene in cell line
Measurement: gene mutation by hybrid capture sequencing

disease: rhabdomyosarcoma (Cell Line Ontology, CLO_0009304)

Genes (72):
AAK1, ACACA, ADAM17, ADAM28, ADGRG4, AKAP12, AKAP9, ALPK1, ALPK2, AMHR2, AURKC, BCL3, BCR, CACNB2, CDKN1A, CEP43, CHD1, CHEK2, CLTCL1, CREB3L2, CXCL12, EPHA6, FGFR3, FLI1, FN1,
GCNT2, GRIA3, GUCY2C, HIF1A, HNF1A, HSP90B1, ILK, ITGB1, ITPR2, KLK7, KMT2C, LETM2, LNX2, MAF, MAMDC4, MAML3, MAP2K1, MAP3K1, MAP3K14, MAPKAPK3, MCM3AP-AS1, MSH3, NCAM1, NEK3, NPM1,
NPR1, NR1H2, NUMA1, PGR, PLCB2, PLCG2, POMK, PRKCH, PRKCZ, PRKDC, PRKG1, SLC14A1, SMARCA4, TCEA1, TCF21, TEC, TGS1, TMEM123, TTN, TYRO3, VEGFC, VPS13B
